Organism: Caenorhabditis elegans
Source: WormEnrichr library GO Biological Process AutoRIF
Set type: genes linked to the term through PubMed papers that mention both

Genes (136):
nhx-2 lig-4 igdb-2 rme-2 spe-8 spe-9 toca-1 pat-4 ogt-1 lin-44 cye-1 snx-3 daf-16 rho-1 ina-1 rab-6.1 lim-9 pbo-4 rme-1 eff-1 syx-4 tsp-15 ceh-12 let-2 swip-10
spe-12 ral-1 ttr-52 mom-4 lgg-2 egl-20 tgn-38 klp-6 lrr-1 npr-1 lov-1 vps-33.1 toca-2 mom-5 mig-17 eat-3 ced-1 cpna-1 scpl-1 lit-1 nrx-1 cnb-1 ftt-2 unc-6 unc-52
nlg-1 cav-1 lgg-1 pat-6 mlt-7 sand-1 par-5 ced-7 lin-39 smp-1 dyn-1 rab-14 wve-1 rab-7 cdk-1 spe-46 unc-96 pbo-1 arl-8 unc-108 ced-6 mec-2 clh-1 osm-9 unc-64
fzo-1 exoc-8 sep-1 gar-3 ced-8 snb-1 ced-10 psr-1 par-6 pept-1 hpo-30 crn-6 spe-41 dma-1 plx-1 cdk-4 aff-1 spe-19 unc-97 spe-38 bli-3 sma-6 spe-29 egl-19 lsd-1
spe-42 cki-1 chup-1 snap-29 atfs-1 spd-2 unc-40 nrf-5 fbl-1 wrm-1 act-5 skpt-1 spe-27 pkc-3 unc-4 sec-8 doxa-1 vps-33.2 let-4 mig-1 snx-6 lin-23 vps-34 cav-2 unc-2
fath-1 mab-20 rabx-5 cdc-42 rab-5 daf-4 egg-6 myo-3 try-5 rab-10 mig-18

Set: plasma membrane fusion (GO:0045026)
